# Fstl5

Organism: Mus musculus
Source: miEAA, miRTarBase mature

microRNAs (4):
mmu-miR-298-5p mmu-miR-301b-3p mmu-miR-340-5p mmu-miR-712-5p
